microRNA set: ZNF75D
Species: Homo sapiens
Database: miEAA, miRTarBase mature

microRNAs (6):
hsa-miR-4744, hsa-miR-4799-5p, hsa-miR-1255b-2-3p, hsa-miR-6507-3p, hsa-miR-6796-3p, hsa-miR-4509
